TNFR/NF-kB Classical Pathway in Multiple Myeloma Plasma Cells
Homo sapiens, Enrichr library Elsevier Pathway Collection

Set type: genes taking part in a curated pathway
Resource: http://www.transgene.ru/disease-pathways/

Genes (30):
- BCL2 (BCL2 apoptosis regulator)
- BCL2L1 (BCL2 like 1)
- CCND1 (cyclin D1)
- CXCL8 (C-X-C motif chemokine ligand 8)
- CYLD (CYLD lysine 63 deubiquitinase)
- ICAM1 (intercellular adhesion molecule 1)
- IL1A (interleukin 1 alpha)
- IL6 (interleukin 6)
- LTB (lymphotoxin beta)
- MAP3K14 (mitogen-activated protein kinase kinase kinase 14)
- MAP3K7 (mitogen-activated protein kinase kinase kinase 7)
- MCL1 (MCL1 apoptosis regulator, BCL2 family member)
- MYC (MYC proto-oncogene, bHLH transcription factor)
- NFKB1 (nuclear factor kappa B subunit 1)
- NFKBIA (NFKB inhibitor alpha)
- RELA (RELA proto-oncogene, NF-kB subunit)
- RIPK1 (receptor interacting serine/threonine kinase 1)
- TNF (tumor necrosis factor)
- TNFRSF13B (TNF receptor superfamily member 13B)
- TNFRSF17 (TNF receptor superfamily member 17)
- TNFRSF1A (TNF receptor superfamily member 1A)
- TNFSF13 (TNF superfamily member 13)
- TNFSF13B (TNF superfamily member 13b)
- TNIP1 (TNFAIP3 interacting protein 1)
- TRADD (TNFRSF1A associated via death domain)
- TRAF2 (TNF receptor associated factor 2)
- TRAF5 (TNF receptor associated factor 5)
- TRAF6 (TNF receptor associated factor 6)
- VCAM1 (vascular cell adhesion molecule 1)
- VEGFA (vascular endothelial growth factor A)
